vasculitis
Homo sapiens, Harmonizome dataset HPO Gene-Disease Associations

A vascular disease that is characterized by inflammation of the blood vessels. (Human Disease Ontology, DOID_865)

Link: http://compbio.charite.de/hpoweb/showterm?id=HP:0002633
Set type: phenotype
Association: gene-phenotype associations by mapping disease genes to disease phenotypes
Measurement: association by data aggregation

Genes (46):
- C4A (complement C4A (Chido/Rodgers blood group))
- CASP10 (caspase 10)
- CD19 (CD19 molecule)
- CD81 (CD81 molecule)
- CFI (complement factor I)
- CR2 (complement C3d receptor 2)
- CTLA4 (cytotoxic T-lymphocyte associated protein 4)
- DNASE1L3 (deoxyribonuclease 1L3)
- DOCK8 (dedicator of cytokinesis 8)
- FAS (Fas cell surface death receptor)
- FASLG (Fas ligand)
- HLA-B (major histocompatibility complex, class I, B)
- HLA-DPB1 (major histocompatibility complex, class II, DP beta 1)
- ICOS (inducible T cell costimulator)
- IFIH1 (interferon induced with helicase C domain 1)
- IGHV4-34 (immunoglobulin heavy variable 4-34)
- IL10 (interleukin 10)
- IL12B (interleukin 12B)
- IL12RB2 (interleukin 12 receptor subunit beta 2)
- IL23R (interleukin 23 receptor)
- LMX1B (LIM homeobox transcription factor 1 beta)
- LPIN2 (lipin 2)
- LRBA (LPS responsive beige-like anchor protein)
- MEFV (MEFV innate immunity regulator, pyrin)
- MLX (MAX dimerization protein MLX)
- MS4A1 (membrane spanning 4-domains A1)
- MVK (mevalonate kinase)
- MYD88 (MYD88 innate immune signal transduction adaptor)
- NFKB2 (nuclear factor kappa B subunit 2)
- NLRP3 (NLR family pyrin domain containing 3)
- NOD2 (nucleotide binding oligomerization domain containing 2)
- PNP (purine nucleoside phosphorylase)
- PRKCD (protein kinase C delta)
- PRTN3 (proteinase 3)
- PTPN22 (protein tyrosine phosphatase non-receptor type 22)
- SCN9A (sodium voltage-gated channel alpha subunit 9)
- STAT4 (signal transducer and activator of transcription 4)
- TLR4 (toll like receptor 4)
- TNFRSF13B (TNF receptor superfamily member 13B)
- TNFRSF13C (TNF receptor superfamily member 13C)
- TNFRSF1A (TNF receptor superfamily member 1A)
- TNFSF12 (TNF superfamily member 12)
- TREX1 (three prime repair exonuclease 1)
- VPS13A (vacuolar protein sorting 13 homolog A)
- WAS (WASP actin nucleation promoting factor)
- WIPF1 (WAS/WASL interacting protein family member 1)
